Organism: Homo sapiens
Source: Enrichr library Elsevier Pathway Collection
Set type: genes taking part in a curated pathway
Resource: http://www.transgene.ru/disease-pathways/

Genes (23):
CDKN1A, CDT1, COP1, CUL4A, DDB1, DDB2, DET1, DTL, HDAC1, HDAC2, HDAC3, KAT2A, KAT2B, LIG1, MSH2, NCOA1, NCOA3, PCNA, POLE, RBX1, SIN3A, WDR5, XPC

Set: CUL4/CRL (SCF4) Complex
